Lateral group of the dorsal thalamus
Mus musculus, Enrichr library Allen Brain Atlas

Set type: genes expressed above or below the brain average in a brain structure
Resource: http://www.brain-map.org/

Up-regulated or higher (301):
Tmprss3, Zdhhc22, Adamdec1, Fryl, C8ORF76, Gngt2, Rora, Trim65, Nell1, Rbm6, Slc44a2, Fem1c, Kmt5a, Gba2, St3gal4, Far2, Gtsf1, Slitrk3, Cd8b1, Necap2, Tab2, F2r, Osbpl5, Lef1, Flnb,
Nfkb1, Eml1, Scube2, Ptpn3, Syt9, Ppp2r5d, Cdkn1b, Lct, Arid5a, Ggt7, Agfg1, Kcnj9, Ntng1, Gabrd, Ttc19, Grm1, Hlf, Socs6, Drd3, Afap1, Mical2, SLCO1B3, Nfe2l3, Tsg101, Adamts19,
Sptlc2, Nt5dc3, Vav3, Nup37, Entrep1, Cacnb2, Prox1, Sh3d19, Gckr, Crlf1, Ly6d, Megf9, Shisa6, Ccbe1, Tlcd4, TP63, Opn3, Kitl, Gtf2ird1, Tmem131, Abhd12b, LHFP, Snx29, Cwh43, Rcc2,
Epha7, Lrrtm4, Cit, Ccdc136, Ngrn, Slc11a1, Ramp3, Slc29a1, Tanc1, Pdcd1, Gabra4, Bpifb3, Pcp4, Gss, Kcnip4, Irag1, Spock3, Gpr4, Vash2, Cacng5, Plekhg1, Dpy19l2, Ptpn4, Pkp2, Rpgr,
Ctnnd1, Gpr12, Npb, Rell1, Wnk2, Extl3, Mrps28, Pstpip1, Actl9, Dhx35, Epha2, Akap10, Synj2, Slc44a5, Angptl2, Nrip3, Olr1, Prkcd, Sdk2, Tnc, Eml3, Ube2u, Kctd21, Lrtm2, Efna4,
Vangl1, Vac14, Rcsd1, Rasgef1b, Samd5, Prdm6, Nkd1, Ptprj, Zfp93, Emx1, Elmo1, Ankrd34c, Tekt5, Zcchc7, Rab37, Tiam1, Lrrn2, BOD1L1, Atxn7l2, Myo5c, Trps1, Krt18, Adgra1, Tnnt1, Inpp4b,
Dlst, Gjc1, Abca9, Epn3, Prkch, Rev1, Rims2, Kcnc2, Galnt17, Capn10, Srgap1, Stmn4, Wdr5b, Adarb2, Hexim1, Slc12a8, Myh13, Grid2ip, Sema6a, Vps13c, Adarb1, Shank3, Fam110b, C16ORF96, Rhobtb3,
Tafa4, Tcf7l1, Tnfrsf11a, Secisbp2l, Gdf11, Adamts15, Pabir2, Cdyl, Prkg2, Nsun7, Slitrk6, Cacna1g, Amotl1, Nr3c1, Irak1bp1, Zfp804a, Fnip2, Clmn, Rorb, Shisa9, Senp8, Gdpd5, Spon1, Hpx, Ddah1,
Myo1b, Nherf1, Bok, Mettl8, Sorbs1, Ociad2, Septin10, Chst2, Tspan9, Rab4a, Chrnb2, Chrna4, Kcna4, Dhx33, C1ql2, Bcl2l13, Plcb4, Or52b4, Tsks, AIM1, Slc25a37, Fhdc1, Phactr4, L1cam, Iyd,
Atxn1, Atp11c, CYP2C9, Tspan14, Cacna1c, Dnaaf19, Rasl11a, Pakap, Rims3, C9ORF142, Tnfrsf25, Nfam1, Rgs16, KIAA1804, Ybey, Setd7, Creg1, Nrl, Zmat4, Tspan33, Tdp1, Tcf7l2, Arsj, Dgki, Unc5c,
Kdm3b, Sipa1l3, Xylt2, Tdo2, Dcakd, Irf8, Mrpl51, Ift57, Prc1, Glrx2, Avpi1, Chml, Arhgef2, Clvs2, Ptger3, Dsp, Shc3, Rgs8, Stag2, Gata3, Spats1, Prss27, Fyn, Nsmce4a, Pdp1,
Ero1b, Ranbp6, Rxrg, Epha8, Vipr2, Klrg2, Syt7, Fabp4, Fam20c, Sash1, Inpp5a, Arl5c, Gbe1, Nudt13, Phactr2, Trit1, SLC35E2B, Txnrd1, Shisal1, Cnksr3, Adgrf5, Lrrtm1, Dclk2, Safb2, Cyp7b1,
Pcdhgc3

Down-regulated or lower (300):
Mafk, Insl5, Aurkc, Ssh2, Katnal2, Ido1, Arpc2, Flt1, Erbb4, Tlx2, Gad1, Prss42, Fosl2, Mob3b, Kcnmb1, Stom, Tmed4, Msl1, Jund, Cox4i2, Slamf9, Dbt, Arhgap26, Pgrmc2, Gucy1a1,
Syt4, Mest, Ddit4l, Rhoq, Sox5, Cdkn2c, Snrpd2, Ankrd34b, Garin5a, Pdgfd, Crhbp, Mkln1, Plaat5, Inpp5f, Golga7b, Aldh1a3, Srgap3, Ifit1, Abhd11, Capza3, G6pc3, Rida, Pak3, C17ORF80, Slc33a1,
Pctp, Slc27a2, Asnsd1, Avl9, Pigv, Pid1, Erp29, Cd80, Serpini1, Hspa13, Prelp, Slc7a5, Tmem91, Sfrp1, Bltp3a, Bcr, Trmt112, Col5a2, Gpr171, Iqcb1, Rgs17, Fxyd6, Asb9, Pigf, Nsun6,
Arnt2, Arhgef15, Cmtm7, Cfap68, Prkacb, Slit2, Ghr, Dgkq, Tmem121, FAM205A, Fstl5, LOC81691, Vit, Meis2, Cdkn1a, Shh, Slc47a1, Ccdc83, Pcsk9, Mmp11, Kctd8, Gng11, Mkrn1, S100a10, P2ry14,
Tgfb1i1, Impa2, Col9a2, Boc, Atg16l2, Tmem176a, Tgif2lx1, Rpl37a, Ntn1, Rai14, Lhx4, Aldh1l2, Xkr8, Erap1, Rdh12, Rgs10, Polh, Mc4r, Fdft1, Negr1, Cxcl10, Scarb1, Radil, Vat1l, Cldn9,
Pnpla2, Clec1b, Rest, Tmcc2, Masp2, Ltc4s, Fxyd1, Prph2, Pkd1l2, Ndufaf2, Adcy7, Pde4b, Mboat7, Foxd1, Itga10, Kdm5d, Cadps2, Kcnip1, Nucb1, Thtpa, Tap2, C1galt1, Catsper3, Gad2, Omg,
Trim66, Lypd4, Parm1, Rimklb, Cblc, Sytl5, Sprr1a, Plekhf2, Ankrd28, Tex22, Dnase2a, Clec12a, Rps12, Wnt16, Arhgdig, C10ORF71, Prkra, Foxb1, Col6a2, Cfb, Eddm3b, C19ORF44, Snx5, Vangl2, Ids,
Zfp474, Aox1, Eid2b, Rtl5, Ecel1, Dnajb12, Kit, Map2k3, Gmfb, Fosl1, Greb1l, Olfml1, Tcp11l1, Gabrg1, Gpr85, Asl, Frg1, Slc26a8, Ssbp2, Tbrg4, Adamtsl5, Nup210, Col6a1, Alcam, RNASET2,
Tec, ZNF773, Tnpo1, Scg3, Lair1, Ufsp1, Rhbdf1, Mlc1, Iqsec3, Lifr, Lctl, Kcnv2, Csk, Smad5, Nsmce1, Rftn1, Mlf1, Peg10, Patz1, Fgf15, Yif1a, Mif, Atp2b4, Elovl2, Hpcal1,
Galnt1, Ankfn1, Ubl4a, Klhdc8b, Slc37a1, Cyp7a1, Nynrin, Esyt3, Arhgef16, Kcnt1, Notch4, Fhad1, Btk, Sema3a, Cnr1, Fgf6, Penk, Ptch1, Cdh18, Tmem53, Pex11b, Tacr3, Ccn4, Rpap1, C4ORF33,
Grip1, Slc5a3, Adgrl2, Syce1, Slc32a1, Sh2d1b1, C1ORF115, Zdbf2, Rwdd2a, Pnrc2, Rapgef4, Cripto, Scpep1, PIH1D3, Tshz2, Cd300lf, Utrn, Ctss, Spag1, Crh, C12ORF60, Rfxank, LGALS9B, Rab3b, Tmem117,
Minar1, Drc10, Nudt16, Pde3b, Zswim3, Ccdc15, Crhr1, Ints8, Pigp, Washc1, Plin2, C19ORF60, Ccdc138, Fhl1, Gpr176, Hsd17b11, Hcn1, Atmin, Itga2b, Nagk, Scamp3, Fbxl19, Sync, Galntl6, Zfp879
